Organism: Bos taurus
Source: Gene Ontology annotations
Aspect: biological process
Evidence codes: IEA electronic annotation

Genes annotated directly (1):
- EDNRB (endothelin receptor type B): involved in, IEA

GO term: negative regulation of neuron maturation
Any process that stops, prevents, or reduces the frequency, rate or extent of neuron maturation.
Identifier: GO:0014043
Synonyms: down regulation of neuron maturation; down-regulation of neuron maturation; downregulation of neuron maturation
Parent terms: is a regulation of neuron maturation; is a negative regulation of cell maturation
Regulates: negatively regulates neuron maturation
